Phenotype: Ankle contracture
Species: Homo sapiens
Database: Human Phenotype Ontology gene annotations
Identifier: HP:0034677
Parent terms: is a Foot joint contracture; is a Abnormal ankle morphology
Child terms with annotated genes: Ankle flexion contracture (57); Plantar flexion contracture (1); Forefoot adduction contracture (1)

Genes with this phenotype in their diseases (12):
- ADSS1 (adenylosuccinate synthase 1): Adenylosuccinate synthetase-like 1-related distal myopathy (ORPHA:482601, frequent)
- COL6A1 (collagen type VI alpha 1 chain): Bethlem myopathy 1A (OMIM:158810, 3/4)
- COL6A2 (collagen type VI alpha 2 chain): Ullrich congenital muscular dystrophy 1B (OMIM:620727, 1/1); Bethlem myopathy 1B (OMIM:620725, 4/11)
- COL6A3 (collagen type VI alpha 3 chain): Ullrich congenital muscular dystrophy 1C (OMIM:620728, 4/5)
- DST (dystonin): lethal congenital contracture syndrome 12 (OMIM:621511, 1/1)
- EPG5 (ectopic P-granules 5 autophagy tethering factor): neurodevelopmental disorder with parkinsonism or other movement abnormalities (OMIM:621506, 2/4)
- HNRNPA2B1 (heterogeneous nuclear ribonucleoprotein A2/B1): oculopharyngeal muscular dystrophy 2 (OMIM:620460, 1/1)
- INPP4A (inositol polyphosphate-4-phosphatase type I A): neurodevelopmental disorder with growth impairment, quadriparesis, and poor or absent speech (OMIM:621354, 5/5)
- JPH1 (junctophilin 1): congenital myopathy 25 (OMIM:620964, 1/2)
- SLC4A10 (solute carrier family 4 member 10): neurodevelopmental disorder with hypotonia and characteristic brain abnormalities (OMIM:620746, 2/5)
- SPTBN4 (spectrin beta, non-erythrocytic 4): neurodevelopmental disorder with hypotonia, neuropathy, and deafness (OMIM:617519, 1/1)
- TNNT1 (troponin T1, slow skeletal type): nemaline myopathy 5B, autosomal recessive, childhood-onset (OMIM:620386, 3/4)

Further genes annotated to more specific terms (55):
- SCYL2 (SCY1 like pseudokinase 2)
- FKBP10 (FKBP prolyl isomerase 10)
- ACTA1 (actin alpha 1, skeletal muscle)
- NT5C2 (5'-nucleotidase, cytosolic II)
- ORAI1 (ORAI calcium release-activated calcium modulator 1)
- NEB (nebulin)
- ADAMTS15 (ADAM metallopeptidase with thrombospondin type 1 motif 15)
- DPM1 (dolichyl-phosphate mannosyltransferase subunit 1, catalytic)
- APC2 (APC regulator of Wnt signaling pathway 2)
- LGI4 (leucine rich repeat LGI family member 4)
- PNPT1 (polyribonucleotide nucleotidyltransferase 1)
- ANO5 (anoctamin 5)
- ERLIN2 (ER lipid raft associated 2)
- PI4KA (phosphatidylinositol 4-kinase alpha)
- TOR1AIP1 (torsin 1A interacting protein 1)
- ATP5F1D (ATP synthase F1 subunit delta)
- KLC4 (kinesin light chain 4)
- MYL2 (myosin light chain 2)
- ALAD (aminolevulinate dehydratase)
- TPM2 (tropomyosin 2)
- CAPN3 (calpain 3)
- SELENON (selenoprotein N)
- RPL10 (ribosomal protein L10)
- FIG4 (FIG4 phosphoinositide 5-phosphatase)
- C18orf32 (chromosome 18 open reading frame 32)
- COL12A1 (collagen type XII alpha 1 chain)
- UBA1 (ubiquitin like modifier activating enzyme 1)
- MAP3K20 (mitogen-activated protein kinase kinase kinase 20)
- MMP2 (matrix metallopeptidase 2)
- ITGA7 (integrin subunit alpha 7)
- SYT2 (synaptotagmin 2)
- HACD1 (3-hydroxyacyl-CoA dehydratase 1)
- SGCA (sarcoglycan alpha)
- ESCO2 (establishment of sister chromatid cohesion N-acetyltransferase 2)
- RTTN (rotatin)
- NSD1 (nuclear receptor binding SET domain protein 1)
- CACHD1 (cache domain containing 1)
- FLNA (filamin A)
- RYR1 (ryanodine receptor 1)
- KLHL9 (kelch like family member 9)
- SVIL (supervillin)
- NFATC2 (nuclear factor of activated T cells 2)
- COG8 (component of oligomeric golgi complex 8)
- SPG11 (SPG11 vesicle trafficking associated, spatacsin)
- DDR2 (discoidin domain receptor tyrosine kinase 2)
- VARS1 (valyl-tRNA synthetase 1)
- TPM3 (tropomyosin 3)
- REEP1 (receptor accessory protein 1)
- PSAT1 (phosphoserine aminotransferase 1)
- C19orf12 (chromosome 19 open reading frame 12)
- DAG1 (dystroglycan 1)
- COL25A1 (collagen type XXV alpha 1 chain)
- DYRK1A (dual specificity tyrosine phosphorylation regulated kinase 1A)
- SLC1A4 (solute carrier family 1 member 4)
- ERGIC1 (endoplasmic reticulum-golgi intermediate compartment 1)
